Transcription factor: Ctcf (CCCTC-binding factor) (part 4 of 9)
Species: Mus musculus
Database: UniBind robust binding sites
Method: ChIP-seq peaks with a well-placed motif match, within 1000 bases of a transcription start site; from most of the collection's experiments

Genes with a site, most supported first, continued:
Sos1, 9330117O12Rik, Gm50355, Fbxw4, Edf1, Stxbp1, Zbtb43, Gm13448, Gpr21, ENSMUSG00000086846, Itpka, Actr5, Neurl2, Ube2v1, Cdh4, Gatb, ENSMUSG00000085527, Gon4l, Ash1l, Dap3, Hipk1, Wdr77, Gm42890, Trmt10a, Mttp,
Unc13b, ENSMUSG00000084144, Bnc2, Cdcp2, ENSMUSG00000081734, Gm24621, Camk2n1, Sdf4, B3galt6, Stim2, Limch1, Gm24279, Oas1f, ENSMUSG00000108120, Gpr27, ENSMUSG00000092760, Pvr, ENSMUSG00000090075, Dmac2, Itpkc, Stk32c, Arhgef18, ENSMUSG00000093276, D8Ertd738e, ENSMUSG00000105825,
Fam89a, Slc35f3, Skic8, Klhl31, Rps27rt, ENSMUSG00000081358, Tmem164, Usp51, Gm24349, Stk17b, Dnpep, Macir, Gm53038, Gm29105, Gm23528, Gpatch2, Hivep2, Bclaf1, ENSMUSG00000069713, Efna2, Gm48306, Etaa1, ENSMUSG00000086468, ENSMUSG00000085564, Gm12285,
Usp32, ENSMUSG00000064702, Gm11646, Gm11684, Gm11703, Prcd, 4930511A02Rik, Gm21863, Pcnx4, ENSMUSG00000073000, Gm5436, Tmed10, Gm47819, 1700064M15Rik, Atg2b, Gskip, ENSMUSG00000093838, Rreb1, Cltb, Gm18134, Gpbp1, Tmem273, Acin1, 1700123O20Rik, Cpap,
Adam2, Esd, Mtrf1, Amacr, ENSMUSG00000099958, Zdhhc25, Bin2, Mir99ahg, Zfp229, Metrn, ENSMUSG00000089222, Rpl21-ps7, Gm50439, Gstp2, Gm9895, Gm17197, Nelfb, Adamts13, Prrt1b, Set, Sh3glb2, Lypd6, ENSMUSG00000083284, Gpr176, Vapb,
Slc25a31, ENSMUSG00000104161, Gm42898, Dennd2d, Kcna3, Cnn3, Gm42928, Gm42929, Cpne3, ENSMUSG00000107859, ENSMUSG00000086211, Alg2, Sec61b, Atpaf1, Slc4a2, Gm15820, Ift81, Ttyh3, 6430584L05Rik, ENSMUSG00000096087, Smarcad1, Gpr162, Gm23751, Tspan9, Tmem86b,
Zfp524, Fiz1, Gm44973, Timm50, Ap2a1, Ttll13, Numa1, Or55b3, ENSMUSG00000083854, Or5ag1-ps1, Far1, Gatd1, Prr33, Gm45343, ENSMUSG00000109961, Pbx4, Borcs8, Rfxank, ENSMUSG00000079033, Crlf1, Mri1, Katnb1, Rab4a, Trim67, Zfp810,
Sidt2, Gm33053, Kif23, Gm5745, Arpp19, Gm38083, Gm23176, Pcolce2, Gm16127, Atp1b3, Gm23594, ENSMUSG00000090207, Gm37230, Gm47050, Gm14568, Ct55, Igbp1, Mir1912, Mir1264, Fam117b, Rnpepl1, 5033417F24Rik, Gm46246, Lrrc52, F11r,
Drc8, Tet1, Cfap410, Zbtb7a, Gm4924, Gm48868, ENSMUSG00000098162, Cand1, Or6c216, Nf2, Spred2, ENSMUSG00000083662, Irf1, ENSMUSG00000088913, Ssh2, Ankrd40cl, Snord1c, Mir338, Mir3065, Gemin2, Zfyve26, Dync1h1, Gm35558, Gm15995, Gm38123,
Tut7, ENSMUSG00000114354, ENSMUSG00000113121, Gm2897, Pabpn1, Cmtm5, Sox21os1, Sox21, Zfp572, A4galt, Tspo, Galnt6, Tmdd1, Slc61a1, Gm15885, P3h2, Il1rap, Gm26885, ENSMUSG00000092317, Prickle4, Gm49913, Micos13, Lpin2, Cdh2, Matr3,
Tnfaip8, ENSMUSG00000086600, Mir5107, ENSMUSG00000114210, Gm50383, Sipa1, Marveld1, Xpnpep1, Pdcd4, Gm24886, Tprn, Ptprj, Ttc17, 2810002D19Rik, Cd59b, Frmd5, ENSMUSG00000084628, Zc3h6, Gm10762, ENSMUSG00000082044, Bmp2, ENSMUSG00000093306, Raly, Gm11454, Zgpat,
Arfrp1, Gm30341, Gm37229, Arhgef2, Gm43330, Gm43612, Acadm, B4galt1, Atosb, Tln1, Creb3, Gm12656, Usp1, Raver2, Lrrc41, Uqcrh, Ints11, Cptp, Agrn, Nelfa, Areg, Btc, Aldh2, Gm42879, Ogfod2,
Baz1b, Gm42533, Prkar1b, Aqp1, Gm38114, Eva1a, BC048671, Mark4, Zfp93, ENSMUSG00000108925, Clec11a, Gm45426, ENSMUSG00000073778, Gm45410, Rab11fip1, Mfap3l, ENSMUSG00000109930, ENSMUSG00000062704, Herpud1, Mir7077, Cdt1, Taf5l, Prdm10, D630033O11Rik, Ddx6,
Ppcdc, Mir190a, Gm37150, Gm37612, Ccrl2, Plcd1, Pim2, Gm24718, Foxo4, Trmt2b, Gm6473, Tmbim1, Sh3bp4, Ilkap, Mterf4, Gm28535, Gm29359, Slc45a3, Gm29103, Vangl2, Psen2, Lims1, Gm7530, Atp23, Pes1,
Gm11962, Gm11982, Sox30, Slc22a5, Cops3, ENSMUSG00000085762, Gm25968, Dlx4, ENSMUSG00000084856, Asb16, Ubtf, Csnk1d, Sectm1b, Klf11, Ahr, Gm48236, Eapp, Sos2, ENSMUSG00000065327, Dpf3, Rin3, Pld4, Mir6388, Gm48623, Adcy2,
ENSMUSG00000096675, Gm47780, Oxsm, Ap3m1, ENSMUSG00000114575, Gm16301, ENSMUSG00000096402, Rcbtb2, Gm26416, Azin1, Gm49077, Zfp641, Gtsf1, ENSMUSG00000116676, Lmln, ENSMUSG00000099797, Gm5430, Pigq, Ergic1, Dlgap1, Memo1, Stpg4, ENSMUSG00000118380, Psd2, Zfp91,
Lpxn, Gm44505, Rcl1, Hhex, Gm38345, Rrp12, Taf3, ENSMUSG00000103570, Golga1, ENSMUSG00000092660, Dut, Sox12, Epb41l1, Wfdc10, Wfdc9, Gm14418, Hey1, Gyg1, Mir6377, Golim4, Tacr3, ENSMUSG00000103349, 1810013D15Rik, Cth, Msantd3,
Grin3a, Smc2, Smc2os, Txn1, Pde4b, Zfyve9, Cited4, ENSMUSG00000088067, Gm13000, Gm13076, Zfp988, Hectd4, Gm42442, Gpr146, Mir182, Ift56, Gm25833, Gm44153, Slc2a3, Gm44459, Prkd2, ENSMUSG00000108807, Opa3, 1700028J19Rik, 2410002F23Rik,
Gm28496, Lin7b, ENSMUSG00000108616, Gm44706, Gm45355, Cyp2r1, Itpripl2, Il4ra, Mir3103, Ankrd37, Lsm4, Mvb12a, Nup93, Gm8637, Slc12a4, ENSMUSG00000080396, Hsdl1, Dnaaf1, Zfpm1, Egln1, Aplp2, A830035O19Rik, Gm22659, Gm16759, ENSMUSG00000089082,
Flicr, Ppp1r3f, Psmb7-ps2, Ocrl, Bcorl1, Hs6st2, Atp2b3, Gm23656, Alg13, Frmpd4, Lypla1, Gm37988, Gm29247, Gm22371, Spats2l, Mir5126, Cops7b, Ctse, Ly9, Gm37033, Ascc3, Gm48077, Hk1, Gna11, Abtb3,
Mir1931, Rps26, Ube2d-ps, Arf1, Akap10, ENSMUSG00000098432, Vmo1, Med31, 4930563E22Rik, Gm22947, Pex12, Kat7, Retreg3, Tubg1, ENSMUSG00000064691, ENSMUSG00000112694, Rhob, Gm48693, ENSMUSG00000114129, Gm49700, Gm25408, Gm24377, 9430078K24Rik, Acot6, Sptlc2,
Zp4-ps, Gm47487, Scgn, Gmnn, Gadd45g, 9530014B07Rik, Tmed9, Gm26639, Zfp595, ENSMUSG00000114266, Slmap, ENSMUSG00000084024, Gm49091, Gm23747, Iqank1, Mroh1, Mapk8ip2, 4930578M01Rik, Sp1, Cbx5, Hnrnpa1, Igf2bp2, Fyttd1, Fam162a, Tomm70a,
Meiob, Gm50367, U2af1, Rrp36, Gm49866, Fam98a, Dsc2, Gm41693, Gm50258, Psat1, ENSMUSG00000117720, ENSMUSG00000086882, Gm22298, Agps, Plekha3, Spred1, Shf, Sppl2a, Gm38455, E130215H24Rik, Samhd1, Cimip1, Pcmtd2, Gm44524, Msto1,
Gba1, Mcl1, H2ac20, ENSMUSG00000106431, Phtf1, Phtf1os, Cttnbp2nl, Sec24d, Cibar1, Srsf12, C8a, Ttc39a, Tssk3, Fam229a, Iqcc, Gm25261, Kazn, Gm25880, Gm16008, Reln, Gm42576, Sppl3, Unc119b, Pheta1, ENSMUSG00000104719,
Gm37939, Vps37b, ENSMUSG00000106261, Gtf2i, Clip2, Gm42884, Stx1a, Bcl7b, Trappc14, Gm42791, 5930430L01Rik, Hoxa4, ENSMUSG00000106784, Efcc1, Gm44210, Rybp, Gm50466, Zfp936, Nsmce3, Zfand6, 2610206C17Rik, Gm44602, Gm25409, Zfp143, ENSMUSG00000073867,
Gm44824, Zfp688, Bckdk, ENSMUSG00000108381, Xab2, Pet100, ENSMUSG00000086805, Tusc3, Hpf1, ENSMUSG00000110545, Mir7240, Ddx28, Mbtps1, Rnf166, Ctu2, Trappc2l, Cdk10, ENSMUSG00000099025, Arcn1, Sin3a, Gm47274, 2300009A05Rik, Ryk, Fam240a, Scn5a,
Zbtb47, ENSMUSG00000097820, Was, Txlng, Gm37144, ENSMUSG00000100247, Insig2, Gm37174, ENSMUSG00000104366, Qsox1, Abl2, Tiprl, Esrrg, Eif4ebp2, Snrpd3, Gucd1, Pcbp3, Slx9, Dyrk2, Kics2, Lif, Vps54, ENSMUSG00000082078, Wnt9a, Top3a,
Tnk1, Tax1bp3, Rhot1, Ppm1e, Gm11540, Gm11520, Gm11572, Ubald2, Baiap2, Gm11767, Hmga1b, Gm48290, Gm47437, ENSMUSG00000093815, Slc10a1, Gm48150, Serpina16, Glrx5, ENSMUSG00000113722, ENSMUSG00000077640, Ccdc85c, ENSMUSG00000103297, Gm48672, Gkap1, Edil3,
Jmy, Gch1, ENSMUSG00000021846, Rpgrip1, Oxa1l, Hs6st3, Sqle, Trib1, Txn2, ENSMUSG00000068226, ENSMUSG00000086424, Gm18815, Or2c1, Mrpl40, Crybg3, Ifnar2, Kank3, Ppp1r18, ENSMUSG00000087443, Dpy30, Eif2ak2, Plekhh2, Pcdhb13, Ndfip1, Mir145a,
Adnp2, Gm50414, Ptgr3, ENSMUSG00000117966, Cox8a, Mrpl16, Lipa, Sorbs1, Arl3, Sfxn2, Cdnf, Msantd7, Hspa14, ENSMUSG00000085397, Nmi, ENSMUSG00000109931, Macrod2, 1700003F12Rik, Chd6, Gm45447, Armc1, Gm31466, Gm36990, Gm37348, Foxo1,
Gm20402, ENSMUSG00000078691, Gnai3, Alpk1, Runx1t1, Pm20d2, ENSMUSG00000096974, Spag8, ENSMUSG00000095361, Srsf4, Snhg12, Eya3, Gm13061, Rcan3, Zbtb40, Arhgef10l, Gm23896, Spink2, Gm9958, Ankrd17, Pkd2, ENSMUSG00000099061, Gm29464, Mir7028, Zfp664,
Prkrip1, Slc46a3, Nup205, Dennd2a, Tacstd2, Igkv7-33, Gm44123, Rpl36-ps12, Gm44076, Phb2, Emg1, Gpr4, Zfp710, Gm24412, P2ry2, Gm45319, ENSMUSG00000109036, Zfp747, Fbxl19, ENSMUSG00000109834, Sct, Brsk2, Gm25416, Osbpl5, Shank2,
Champ1, Atp7b, Alg11, Erlin2, B930018H19Rik, ENSMUSG00000088460, Adgrl1, Aktip, Cfap263, Tppp3, Gm38379, Mir7687, Gm27011, Adamts8, Rcn2, Arid3b, Smad3, Rnf111, Senp6, Zic1, Slc9a9, Gm38032, Apeh, Gm37284, Gata1,
Gm23613, Gm7851, Zfp185, 4930513O06Rik, ENSMUSG00000081869, Gm29364, Inpp4a, Tbc1d8, Poglut2, Bzw1, Tmem169, Pecr, Mff, Pde6d, Cdh20, Tor3a, Gm5049, Cep170, Gm52958, Spata17, Phactr2, Epb41l2, Ostm1, Tbc1d32, Dnajb12,
Gm33130, Ggt5, Sppl2b, Gm5425, Syn3, Nr1h4, Atp2b1, Gm33677, ENSMUSG00000101316, Lyrm7os, Gm22884, Gm12238, Prss38, Gm15755, Emc6, Tlcd2, Tbx21, Gm11631, Gm11553, Stat5a, ENSMUSG00000065251, ENSMUSG00000084200, Strada, Polg2, Mxra7,
Fasn, Fn3krp, Metrnl, Gm48042, Sntg2, Cdkl1, ENSMUSG00000020992, Ppp2r5e, Nrde2, Bdkrb1, Ankrd9, Crip2, Eef1e1, Uqcrb, Ramacl, Zfp729b, Zfp729a, ENSMUSG00000114923, Rps18-ps4, Itga1, Gm49395, Gm3411, Nr1d2, Dnajc9, ENSMUSG00000074553,
Marchf11, Ank, Scx, Josd1, Pkdrej, Cela1, Gm15806, Hemk2, Sod2, Lix1, Zfp160, Mdc1, Gnl1, Prr3, Uhrf1, Khsrp, Spdyaos, Gm22495, Mapre2, Mocos, Ap3s1, Atg12, Gm45119, Gnaq, Trpm3,
Gfra1, Mllt10, Cstad, Mapkap1, Gm44283, Ubr1, Trp53bp1, ENSMUSG00000082274, Slc52a3, ENSMUSG00000096635, Ptgis, Prelid3b, Tpd52, Skil, 5031434O11Rik, Cct3, Tsacc, H2bc21, Nras, Lrig2, ENSMUSG00000105659, Fnbp1l, ENSMUSG00000077726, ENSMUSG00000106095, Akirin2,
Hint2, Nr4a3, Erp44, Invs, Slc31a2, Rnf183, Gm49890, E130102H24Rik, Ak4, Slc1a7, Txndc12, Rps8, Gm23845, Sesn2, Gm12981, Ubxn11, Grhl3, Gm21969, Spen, Nom1, Gm43692, Fgfr3, Fbxl5, Gm43182, Smim20,
Rbpj, Pgcka1, Lin54, ENSMUSG00000088742, Sez6l, Ptpn11, AI480526, Pcolce, Wipi2, Zfp853, Slc7a1, Coxfa4, ENSMUSG00000092956, Zc3hc1, Dennd11, Zfp775, Gimap4, Plxnd1, Sptbn4, Fbxo27, Gm10640, Nucb1, Grwd1, ENSMUSG00000110020, Klhl25,
Uvrag, Gm45185, Fchsd2, Xntrpc, Xndc1, Mrpl23, Slc25a4, Cdkn2aip, E030037K01Rik, Kcnn1, Cherp, Ednra, 1700092C02Rik, Asf1b, Gm10644, Tnpo2, Itfg1, Phkb, Abcb10, Gm50491, Gm16071, ENSMUSG00000106368, Zfp202, 2900052N01Rik, Zc3h12c,
Ulk3, Aagab, Iqch, Tbx18, Gm28267, Ccdc51, Tma7, Klhl18, Rbms3, Gm14820, Upf3b, Mtm1, Rtl5, ENSMUSG00000086188, Rai2, Xkr4, Khdrbs2, Gm26805, Hsfy2, Agap1, D2hgdh, Relch, Sox13, Syt2, Ivns1abp,
ENSMUSG00000081214, Rnf217, Slc60a2a, ENSMUSG00000111131, Pam16l, Gm23223, Gm48086, Ank3, Mif, Lsm7, Tle2, Gm15917, 1810014B01Rik, Nup107, Ctdsp2, R3hdm2, ENSMUSG00000112909, B3gnt2, Vrk2, ENSMUSG00000068314, N4bp3, D930048N14Rik, Glra1, Slc47a2, Usp43,
Dhx33, Mnt, Pitpna, Gm17268, Gm37179, Jup, Klhl11, Cd79b, St6galnac2, ENSMUSG00000088119, Aspscr1, Klhl29, Npas3, 9330151L19Rik, Gm49383, D830013O20Rik, Gm25776, Kcnk10, Evl, Gm16596, Zbtb42, ENSMUSG00000095866, Gm48456, E2f3, Wrnip1,
Dek, ENSMUSG00000114681, Slc34a1, Gm47359, Exoc3, Naip2, D830030K20Rik, Gm47794, Mir3075, ENSMUSG00000115270, Nynrin, Ska3, Mrpl57, Wdfy2, Mir8098, Rhobtb2, 1700108F19Rik, Zic2, 2610035F20Rik, Utp23, Sntb1, Chrac1, Creld2, Alg12, Gm49449,
Acvrl1, Gm49547, Crebbp, Sec14l5, ENSMUSG00000087556, Lsg1, Gm49600, ENSMUSG00000076360, Gm29719, Cep43, Gm24867, Lemd2, Gm10045, A530088E08Rik, Zfp870, Cyp4f41-ps, Zfp472, Ddx39b, Gm22589, Hsp90ab1, Gm5093, Pex6, Hnrnpll, Jcad, Zeb1,
ENSMUSG00000063087, ENSMUSG00000103138, Csnk1g3, Gm50175, Zbtb7c, Rbm14, Gm21992, Sart1, ENSMUSG00000117959, Pcgf5, R3hcc1l, Mcm10, Optn, Traf1, Gm35202, ENSMUSG00000065127, 4932414N04Rik, Spc25, Ppig, Pdk1, Chn1, ENSMUSG00000077382, A930018P22Rik, Gm20638, Disp2,
Gchfr, Golm2, Gm14019, Slc27a2, ENSMUSG00000092833, Thbd, Scrt2, Trpc4ap, ENSMUSG00000080880, Cyp24a1, Psma7, Ss18l1, 6430590A07Rik, ENSMUSG00000077710, Gm37256, Prcc, ENSMUSG00000096792, ENSMUSG00000093390, Lce1h, Gm38207, Bcl9, Eeig2, Prkacb, ENSMUSG00000083186, Chd7,
Rbm12b2, Pnrc1, Ugcg, Leprot, ENSMUSG00000086417, Gm22335, Hyi, Gm25788, Gjb4, ENSMUSG00000085833, Gm23993, ENSMUSG00000107265, Gm15614, Htt, Wfs1, ENSMUSG00000029089, Gm10441, Antxr2, Kdm2b, Gm43797, Pitpnm2, Bri3bp, ENSMUSG00000094875, Stx2, Gm43481,
Gal3st4, Tnrc18, Baiap2l1, Dmrt1i, Gm15406, Gm44046, Thsd7a, Gm8950, Chn2, Pole4, Gm44236, Slc41a3, ENSMUSG00000107434, Plekhg6, Dera, Kcnj8, Apoc2, Tomm40, Lncob1, 1700028B04Rik, Zfp141, Myh14, Tmem86a, Gm45474, Gm17907,
Lysmd4, 1700112J16Rik, Cib1, Gdpgp1, Rccd1, ENSMUSG00000083774, Gm32676, ENSMUSG00000108303, ENSMUSG00000108551, ENSMUSG00000082922, Cd2bp2, Ppfia1, Gm44929, ENSMUSG00000109674, ENSMUSG00000084954, Snx25, Gm15634, Irf2, Wwc2, Gatad2a, Gm45778, Zswim4, Gm23626, Gm7418, Slc7a6os,
Prmt7, Bcar1, Foxc2, Ankrd11, Fanca, Rbm34, Tyk2, Rnf26, Gm26737, Gm49380, Hexa, Celf6, Gm47047, Mindy2, Gm10642, Ccpg1, Pierce2, Gm7436, Manf, Ip6k1, 4930535L15Rik, Rpl3-ps1, Nap1l2, Cracdl, Dnah7b,
Gm31812, Fzd7, Gpr35, Pask, Ppp1r7, Septin2, Sept2, Zranb3, R3hdm1, Cdk18, Gm29629, Zfp281, Prg4, Gm28791, Gm37653, Cd247, Atf6, Cr2, Raet1e, Gja1, LOC100504180, Gm16128, Cbarp, Ttc41, Ascl1,
Gm48815, Gm11956, Cep68, Xpo1, Ahsa2, 1700030C12Rik, Gm47279, Sptbn1, Kcnip1, Adamts2, Aff4, Hint1, Llgl1, Sack1g, Gm24211, Taok1, Nf1, Spag9, Tubg2, Psme3, ENSMUSG00000080839, Fads6, Unc13d, Septin9, Gm11766,
Gm49697, Gm48100, Dus4l, Cog5, Baz1a, Gm20403, Psma6, Slc8a3, Foxn3, ENSMUSG00000097847, Rps19-ps6, Sp4, Gm18783, Gm47352, ENSMUSG00000113495, Itga2, 2610042L04Rik, Gm26228, Fermt2, Rnase10, Sacs, Dleu2, Zc3h13, Klf5, Commd6,
ENSMUSG00000088803, Gm49314, Rad21, Slc45a4, Arc, Lrrc14, Recql4, C030006K11Rik, Sh3bp1, Gm49510, Tab1, ENSMUSG00000069439, Xrcc6, Lncppara, Shank3, ENSMUSG00000090062, Nfe2, Gm23483, Txndc11, Top3b, Atp13a3, ENSMUSG00000096823, Gbe1, ENSMUSG00000092693, Btg3,
Usp16, Rnf8, ENSMUSG00000098374, ENSMUSG00000117376, Psmb8, Usp49, Rab5a, Lonp1, 4930471L23Rik, Fez2, ENSMUSG00000117393, Ss18, Lmnb1, Htr4, Gstp1, Ccs, Ccdc87, B4gat1, Gm50388, Cnih2, ENSMUSG00000098803, Atl3, Fads1, Gm47243, Foxb2,
Ak3, Sgms1, Morn4, Pdzd7, Cfap58, Gm50270, Usp6nl, ENSMUSG00000118578, Endog, Rbms1, Stk39, Slc25a12, Osbpl6, Phf21a, Traf6, E2f1, Pkig, Pabpc1l, Dnttip1, Wfdc3, Prex1, Stx16, Gm38002, Zmat3, Fxr1,
Gm43077, Dnajc19, Rit1, Gatad2b, ENSMUSG00000105350, Man1a2, Slc22a15, Sike1, 2010016I18Rik, S1pr1, Gm9889, Arhgef38, Unc5c, ENSMUSG00000089737, AI115009, Rars2, Orc3, Spata31f3, Ccdc180, Pakap, Tut4, Dmbx1, Artn, Zmym1, Ppp1r8,
Asap3, Hp1bp3, Masp2, Gm25982, Cacna2d1, Nkx3-2, Shroom3, Hsd17b11, Zfp644, Gm28039, ENSMUSG00000107054, Acads, Eif4h, Por, Kdelr2, Gm20635, St7, ENSMUSG00000098525, ENSMUSG00000098567, ENSMUSG00000098874, Tspan12, Gm30270, Gm22529, Gm42549, Chchd3,
ENSMUSG00000107727, Grid2, Serbp1, Fbxo41, Gm22312, Mbd4, Ift122, Iqsec3, Clstn3, ENSMUSG00000101191, Kras, Gm15706, Stk38l, ENSMUSG00000092427, Gm15545, Prr12, Nell1, Mir6389, Gm45157, ENSMUSG00000059146, ENSMUSG00000052629, Sema4b, ENSMUSG00000109401, Gm22934, Acer3,
Rps3, Snord15a, Or52b2, Apbb1, Gsg1l, Ctf2, Nsmce4a, 9430038I01Rik, Glrx3, Mob2, Arhgef10, Mir8108, Wrn, Galntl6, Pgls, Trir, ENSMUSG00000098434, ENSMUSG00000105321, Gm45640, Cmtm4, Nfatc3, Zfp821, Cenpn, Gm20681, 2810013P06Rik,
Gm45890, Cdon, Gm48391, Gm4894, Sh2d7, Cib2, Nptn, Mrap2, Armc8, Gm42432, ENSMUSG00000088713, Brs3, Mecp2, Ap1s2, Fam135a, Gm37580, Gm25294, Lipt1, Aff3, Cnot11, Stat1, Gm16107, Gm973, ENSMUSG00000099472, ENSMUSG00000091806,
Ecel1, Gm20528, Gm28723, Ube2f, Gm37036, Gli2, Gm27184, Tmem185b, Ccnt2, 2900009J06Rik, Srgap2, Fam72a, Shisa4, Kif21b, Gm15850, Rnf2, Sec16b, Slc19a2, Sccpdh, Zbtb2, Tab2, Hint3, Gm19073, ENSMUSG00000090708, Pdss2,
Mir5108, Macroh2a2, Vps26a, Polr2e, Gm49322, Hsp90b1, ENSMUSG00000092686, Ntn4, Gls2, Myl6b, Gm47540, ENSMUSG00000082658, ENSMUSG00000084310, Camk2b, Adcy1, ENSMUSG00000092626, 4930469K13Rik, ENSMUSG00000081578, 9630013K17Rik, Slc25a35, Tmem107, Chrnb1, ENSMUSG00000086951, Rflnb, Cpd,
Ccnq, Sgca, Cacnb1, Gm11615, Gpatch8, Map3k3, ENSMUSG00000083356, ENSMUSG00000085548, Pcyt2, Gm24326, Crppa, Strn3, Gm24066, Arf6, ENSMUSG00000052673, Prox2, Gpatch2l, Gstz1, Pomt2, Ptpn21, 6030440G07Rik, Atp5mj, Sox4, Serpinb9, Dbn1,
Idnk, Gm48295, Gm17622, Zswim6, Paip1, ENSMUSG00000090363, Lrrc3b, B230110C06Rik, Gm26660, Cacna2d3, Bap1, Sdr39u1, Cryl1, Spata13, Nudt18, ENSMUSG00000095037, Stk24, Pcca, Ggact, 4930594M22Rik, Rimoc1, Gm2093, Cct5, Atpsckmt, Erich5,
Zfp706, Gm26766, Commd5, Cyb5r3, Gm49463, Spmip11, Gm49478, Atp5mc2, Shisa9, ENSMUSG00000117488, Gm49886, ENSMUSG00000117007, Csnk2b, Spats1, Zfp959, Plin4, Pja2, Prepl, Camkmt, ENSMUSG00000117486, 4921533I20Rik, ENSMUSG00000117627, B4galt6, Marchf3, Synpo,
Fech, Pstpip2, Hsbp1l1, Tshz1, ENSMUSG00000094281, Sac3d1, Otub1, Lrrn4cl, Ganab, B3gat3, Mta2, Patl1, Pten, Gm47735, Fgfbp3, Dclre1a, Nhlrc2, Gm38014, St8sia6, Hacd1, Gm13320, Gm6587, Gm25147, Sh2d3c, Mvb12b,
Gm43760, Dennd1a, Arpc5l, Marchf7, Gm22606, Shc4, Bcl2l11, Gm24379, Slc13a3, Arfgef2, Gm14237, Rab22a, Ppp4r1l-ps, B230312C02Rik, Ndufb5, Pex5l, Siah2, 4930593A02Rik, Gm22073, Ensa, Bola1, Mir1895, ENSMUSG00000097911, Cisd2, Selenof,
Hs2st1, Srsf11, Mms22l, Phf24, Alad, Cdkn2a, Elavl2, Gm12737, Skint6, Mknk1, Tesk2, Gjb3, Rnf19b, 1700086P04Rik, Zbtb8a, ENSMUSG00000084869, ENSMUSG00000066178, AB041806, Mib2, Ptpn12, Orc5, 6030443J06Rik, Fastk, Rheb, Insig1,
Gm26608, Cenpa, Letm1, ENSMUSG00000105459, Dhx15, 9230114K14Rik, 8030423F21Rik, Nwd2, Polr2b, Noa1, Aff1, Zfp326, Mir701, ENSMUSG00000080836, Bcl7a, Abcb9, Cdk2ap1, Kmt5a, Gtf2h3, Eif2b1, Gm42838, Tmem132b, Gm6272, Zar1l, Met,
Hilpda, Klf14, Ezh2, Fkbp9, ENSMUSG00000108242, Immt, Gm44771, Atoh8, Tmsb10, Egr4, Chchd6, Tmem43, Chchd4, Frmd4b, Il17rc, Scnn1a, Pthlh, ENSMUSG00000107620, Psg29, Psmd8, Zfp788, Akt1s1, LOC118567517, Tlnrd1, Map6,
Trim66, Gm45240, Jakmip3, Kcnq1, Gm7461, Gm6410, Nalf1, Gm26184, Gm16675, ENSMUSG00000109818, Atp6v1b2, Slc18a1, Fcho1, Gipc1, 4921524J17Rik, 1700051O22Rik, Gm45336, Slc6a2, Mt3, ENSMUSG00000089000, Meak7, Taf1d, 1810064F22Rik, Adamts15, Rab39a,
ENSMUSG00000087801, Gm7435, ENSMUSG00000111629, Pias1, Gclc, Gm37307, Foxl2, Foxl2os, Acp3, Ccdc71, Camp, Clasp2, Tbc1d25, Plxna3, Snx12, Gm22266, Gm28593, Gm19026, ENSMUSG00000089358, Ogfrl1, Zfp451, Gm43213, 4930594C11Rik, Hecw2, Ankrd44,
Gm15834, Gm20257, Cflar, Speg, Nucleolin, ENSMUSG00000073627, Gm19582, Arl4c, Bok, Fam174a, Epb41l5, ENSMUSG00000087859, Gm18553, Acbd6, Ralgps2, ENSMUSG00000101905, 4930523C07Rik, ENSMUSG00000102909, Gm37097, Dcaf8, Hnrnpu, Tfb2m, Cnst, 1700047M11Rik, Vash2,
Hhat, ENSMUSG00000112102, Hdac2, Popdc3, Gm15934, Smpdl3a, Chst3, Slc29a3, Gm25794, Ptbp1, E130317F20Rik, ENSMUSG00000089228, Oaz1, Gipc3, Zfp873, Ikbip, Apaf1, Ube2n, Nudt4, Eea1, Saxo6, Grip1os3, 4921513I03Rik, Gm48202, Lrig3,
Mir6916, Gm11947, Rasl10a, Ccm2, Fignl1, Gm26253, 4930524B15Rik, Fbxw11, Tnip1, Pemt, Gm45605, Zkscan6, ENSMUSG00000055134, Zbtb4, Ybx2, Slc13a5, ENSMUSG00000088747, Mybbp1a, ENSMUSG00000085738, Gm11421, 1700020L24Rik, Scpep1os, Spata20, Pnmt, ENSMUSG00000065820,
Mpp2, Wnt3, Nsf, Kcnj2, Gm11704, Foxj1, Snhg20, ENSMUSG00000088529, Mir6516, Tnrc6c, Cyth1, Pycr1, Notum, Odc1, Gm48446, Gm48525, Mboat2, 2900060N12Rik, ENSMUSG00000095382, Plekhg3, Mir5135, Gm47742, Gpr68, Ubr7, Gm20604,
Gon7, Gm28051, Mark3, 2810029C07Rik, Aldh5a1, ENSMUSG00000086448, Gm48629, Tbc1d7, Gm48581, Card19, Uimc1, Clptm1l, Scamp1, ENSMUSG00000114576, ENSMUSG00000042590, Smim15, Gm3248, Fhit, Zswim8, Pde12, ENSMUSG00000096052, Mir7672, Gm49081, Gm15222, Atg14,
Rnase2a, Gm49361, Ctsb, Gata4, Gm49417, Reep4, Gm49060, ENSMUSG00000115800, Gpr180, Ipo5, Eny2, Nudcd1, Vps28, Micall1, Pdgfb, Wbp2nl, ENSMUSG00000115925, Rapgef3, Nckap5los, Mir688, Mrtfb, Bmerb1, Ifitm7, Hic2, Gm49573,
Ranbp1, Trmt2a, ENSMUSG00000089044, Gm15799, ENSMUSG00000084439, Senp5, Nsun3, Epha3, Cggbp1, Cadm2, Chodl, Urb1, Rsph3a, Gm49903, ENSMUSG00000117154, Pkmyt1, Gm50066, Noxo1, Gfer, Clcn7, Axin1, Itpr3, Or2i1, Supt3, Srf,
Kat2b, Fbxl17, Akain1, ENSMUSG00000096988, ENSMUSG00000117187, Mta3, Ppp1r21, Slc39a6, Elp2, Sil1, Gm50149, Stk32a, Dmxl1, Adrb2, Gm9949, Gnal, Mbd2, Mbp, ENSMUSG00000117779, Brms1, Gm52999, Mir6987, Mir5046, Gm53015, Macrod1,
Osbp, Gm25437, Gm50212, ENSMUSG00000118109, Gm50129, Rnls, Gm25611, Lcor, Sfrp5, 1700039E22Rik, Sfxn3, Mir8090, Shoc2, Bbip1, Eif3a, Anapc2, Ssna1, Tmem250, Notch1, Wdr5, Lrrc8a, ENSMUSG00000100747, Crat, Ptges2, Rab14,
Lhx2, Nek6, Lrp2, C1qtnf4, Qser1, Rmdn3, Dll4, Gm23814, Itpripl1, Gm11743, Ralgapa2, Angpt4, Fam110a, Ctnnbl1, Ncoa5, Eya2, Gm11470, Kcng1, Zfp970, Zfp512b, Gm18822, Cetn4, Bbs12, Gm43439, Noct,
Pfn2, Gm7270, Trim59, Kpna4, Gm26771, Fbxw7, 1700113A16Rik, Rhbg, ENSMUSG00000103574, Atp8b2, Slc39a1, S100a11, Gm43774, Golph3l, Mtmr11, Gja5, Hmgcs2, Sass6, Trmt13, Usp53, Camk2d, Ostc, Cyp2u1, ENSMUSG00000097761, Eif4e,
Rpl9-ps8, Ak5, Fbxl4, Cnr1, Anp32b, ENSMUSG00000093240, Gm12851, ENSMUSG00000086172, Gm12738, Rnf11, Mob3c, Ccdc163, Mmachc, Ipo13, Foxj3, Gm12889, Dlgap3, Tmem234, Eif3i, Fam76a, Slc9a1, Mir5122, Arid1a, Srrm1, Hmgcl,
Tmco4, Gm13021, Thap3, Klhl21, Gm9768, Tprg1l, Gabrd, Nadk, Lmbr1, ENSMUSG00000097561, Maea, Poln, Haus3, Gm25767, Slc34a2, ENSMUSG00000090642, Tbc1d19, Dcun1d4, ENSMUSG00000103529, Spmap2l, Slc4a4, Fras1, Cds1, Ccdc18, Tmed5,
ENSMUSG00000104904, Gm43637, Mlxip, Rcc1l, B230377A18Rik, ENSMUSG00000102415, Sun1, Cyth3, Nptx2, Sem1, Nxph1, ENSMUSG00000065662, Creb3l2, Trim24, Tmem178b, Gm26833, Hoxa13, Scrn1, Nod1, Gm22493, Ppm1k, Ctnna2, Sema4f, Tet3, Vax2os,
Vax2, ENSMUSG00000098848, Pcyox1, Adamts9, Rad18, Fbxl14, Foxj2, Gm26826, Ptpn6, Recql, Golt1b, C2cd5, Myadm, Gm15929, Leng9, Zim3, Gm30645, Vmn1r-ps51, Arhgap35, Dmpk, Atp1a3, Tmem145, Blvrb, Gm44709, Zfp82,
Arhgap33, ENSMUSG00000078380, Zfp536, Tbc1d17, Ptov1, Tsks, Grin2d, Zfp592, Gm44899, Pak1, Thap12, ENSMUSG00000086477, Atg16l2, Arap1, Ndufab1, Arhgap17, Gm44876, Cln3, Snora30, Rnf40, Cfap119, Or13a19, Insr, Camsap3, Ankrd10,
Mir7238, ENSMUSG00000086770, Slc9d1, Dcun1d2, ENSMUSG00000107742, Htra4, Rnf170, Hook3, Gm45692, Gm45576, Psd3, Zfp882, Fam32a, Dnajb1, Mir27a, Mir24-2, Mir23a, Gm26532, Mir3074-2, Gpt2, Dnaja2, Gm45760, Dhodh, Ddx19b, Mon1b,
Clmb, Spg7, Nup133, Cog2, Gm45856, Gm26397, Tomm20, Cdc37, Pigyl, Zbtb44, Cenatac, Tmem25, Gm48702, Dnaja4, Edc3, Pkm, Dennd4a, Rora, Gm36936, Gm37621, Cep63, Anapc13, Mapkapk3, Rassf1, Dag1,
ENSMUSG00000097240, Golga4, Gm47097, Nktr, Pomgnt2, ENSMUSG00000111873, Gm23323, Otud5, Utp14a, Plac1, ENSMUSG00000081896, Ids, Zfp275, Gm25520, Amot, Hsd17b10, Gm37162, Ncoa2, Gls, Ccnyl1, Pikfyve, Bard1, Dgkd, Ugt1a5, Per2,
Hdac4, Cops9, Mir6901, Zcchc2, Steap3, C1ql2, Optc, Gpr25, ENSMUSG00000104360, Nr5a2, ENSMUSG00000103238, Niban1, Gm28960, Dhx9, Gm9530, Fam163a, Gm32391, Nos1ap, Fbxo28, Aida, Brox, Rcor3, Cnksr3, Zc3h12d, Tube1,
Fyn, Gtf3c6, Dcbld1, Pcbd1, Npffr1, Gm47900, Gm31763, Ado, Rtkn2, Ccdc6, 2610028H24Rik, Syde1, ENSMUSG00000112021, Cimap1d, Polrmt, Dazap1, Mex3d, Sf3a2, Plekhj1, Timm13, Chst11, Slc41a2, 1500009L16Rik, Slc25a3, Gns,
Mir8104, Usp15, ENSMUSG00000099088, Gm4129, Nab2, Dnajc14, Ap1b1, Kremen1, ENSMUSG00000084280, Ugp2, Gm12043, Commd1, Commd1b, Fgf18, Maml1, Sec24a, Septin8, Mir7671, Gm50459, Acsl6, Gid4, Atpaf2, ENSMUSG00000081340, Tmem88, Nlgn2,
Acadvl, Smtnl2, ENSMUSG00000084224, Timm22, Sarm1, ENSMUSG00000084969, Mtmr4, Mir3063, Kpnb1, Eif1, Stat5b, Atxn7l3, Fmnl1, ENSMUSG00000110636, Gm23645, Gna13, Gm11696, Grb2, Llgl2, Gm34418, Rps7, Cbll1, Atxn7l1, Hdac9, Arl4a,
Arl4aos, Gm48517, Ap4s1, Atl1, Sav1, ENSMUSG00000118552, Fut8, ENSMUSG00000112150, ENSMUSG00000112545, Smoc1, Map3k9, ENSMUSG00000113303, Sipa1l1, Gm48242, Psen1, Pnma1, Cipc, Snw1, Gtf2a1, Gm47648, Yy1, Gm34220, Mir1906-1, ENSMUSG00000098617, Wdr20,
Mir203, Akt1, ENSMUSG00000076680, Zfp386, Rapgef5, Dnah11, Klf6, Pgbd1, ENSMUSG00000085788, Zkscan4, 1110046J04Rik, Ranbp9, Gmpr, Thoc3, Gm7622, Gm48699, Gm48186, Tent4a, Med10, Tert, Acot12, 4833422C13Rik, ENSMUSG00000114598, Rad17, ENSMUSG00000078941,
Ccno, Parp8, Anxa2r2, Zcchc24, Il17rd, Cacna1d, Prkcd, Sfmbt1, ENSMUSG00000057606, Bmpr1a, Ttc5, Mettl3, Mrpl52, Dcaf11, ENSMUSG00000053588, Xpo4, 1700109G14Rik, ENSMUSG00000097997, ENSMUSG00000098626, Pnma2, Kctd9, Cdca2, Polr3d, Mir320, Fndc3a,
Akap11, ENSMUSG00000093192, Slitrk1, Gm48988, Lifr, Zfr, Golph3, 1810049J17Rik, Gm25550, Tspyl5, Ywhaz, Oxr1, Washc5, Nsmce2, ENSMUSG00000115328, Efr3a, Ptp4a3, Zc3h3, Nol12, Mief1, Zc3h7b, Cenpm, ENSMUSG00000116338, Bik, Kif21a,
Slc38a1, Pfkm, Larp4, ENSMUSG00000100084, Atf1, Csad, Map3k12, Glis2, Pam16, Dnaja3, Ubald1, Gm49549, Cpped1, Spag6l, Pi4ka, Eif4g1, 2510009E07Rik, Map3k13, 1300002E11Rik, Slc49a4, Eaf2, Lrrc58, Ccdc191, Nectin3, Retnlb,
Bbx, Senp7, Gm15840, Nrip1, ENSMUSG00000081176, ENSMUSG00000051297, Rsph3b, Gm49719, ENSMUSG00000085705, Dll1, ENSMUSG00000096849, ENSMUSG00000117056, Kremen2, Pgp, Capn15, 1700022N22Rik, Mdga1, Actl9, Angptl4, Rnf39, Cimip3, Ccnd3, Dpp9, Ranbp3, Ankrd12
